supercoiled DNA binding (GO:0097100)
Homo sapiens, miEAA, GO Annotations indirect mature

microRNAs (335):
hsa-miR-122-3p, hsa-miR-4300, hsa-miR-1304-3p, hsa-miR-3184-5p, hsa-miR-192-5p, hsa-miR-511-5p, hsa-miR-4789-5p, hsa-miR-16-5p, hsa-miR-6825-5p, hsa-miR-548u, hsa-miR-1303, hsa-miR-5008-5p, hsa-miR-520a-3p, hsa-miR-6809-5p, hsa-miR-3621, hsa-miR-548ar-3p, hsa-miR-6726-5p, hsa-miR-5193, hsa-miR-373-3p, hsa-miR-548c-3p, hsa-miR-186-3p, hsa-miR-4733-3p, hsa-miR-7854-3p, hsa-miR-302e, hsa-miR-302d-3p,
hsa-miR-29a-3p, hsa-miR-520g-3p, hsa-miR-4436a, hsa-miR-30c-5p, hsa-miR-4477a, hsa-miR-558, hsa-miR-1537-5p, hsa-miR-4433b-3p, hsa-miR-1200, hsa-miR-509-3-5p, hsa-miR-187-5p, hsa-miR-4324, hsa-miR-6072, hsa-miR-331-3p, hsa-miR-4487, hsa-miR-6090, hsa-miR-548m, hsa-miR-6830-3p, hsa-miR-223-5p, hsa-miR-381-3p, hsa-miR-4485-5p, hsa-miR-4742-5p, hsa-miR-4778-3p, hsa-miR-3152-3p, hsa-miR-548av-3p,
hsa-miR-6844, hsa-miR-130a-5p, hsa-miR-571, hsa-miR-590-3p, hsa-miR-3677-5p, hsa-miR-4668-5p, hsa-miR-548n, hsa-miR-765, hsa-miR-20a-5p, hsa-miR-548ah-3p, hsa-miR-6827-5p, hsa-let-7f-1-3p, hsa-miR-193a-3p, hsa-miR-548e-3p, hsa-miR-4781-5p, hsa-miR-5089-5p, hsa-miR-4699-3p, hsa-miR-5589-5p, hsa-miR-6868-3p, hsa-miR-302f, hsa-miR-6741-3p, hsa-let-7c-3p, hsa-miR-1228-3p, hsa-miR-877-3p, hsa-miR-511-3p,
hsa-miR-548b-3p, hsa-miR-4325, hsa-miR-6787-5p, hsa-miR-3941, hsa-miR-4720-5p, hsa-miR-1179, hsa-let-7b-3p, hsa-miR-6807-5p, hsa-miR-4684-5p, hsa-miR-6747-3p, hsa-miR-6778-3p, hsa-miR-320a-3p, hsa-miR-4768-5p, hsa-miR-21-5p, hsa-miR-455-3p, hsa-miR-6791-3p, hsa-miR-4799-3p, hsa-miR-6514-3p, hsa-miR-6870-3p, hsa-miR-3622b-5p, hsa-miR-3680-3p, hsa-miR-375-3p, hsa-miR-4772-3p, hsa-miR-193b-3p, hsa-miR-592,
hsa-miR-548t-5p, hsa-miR-183-3p, hsa-miR-4418, hsa-miR-4511, hsa-miR-18a-3p, hsa-miR-5692a, hsa-miR-4328, hsa-miR-203a-3p, hsa-miR-6890-3p, hsa-miR-548az-3p, hsa-miR-106a-5p, hsa-miR-20b-5p, hsa-miR-4744, hsa-miR-4711-3p, hsa-miR-24-3p, hsa-miR-3622a-3p, hsa-miR-149-5p, hsa-miR-548aj-3p, hsa-miR-744-5p, hsa-miR-619-5p, hsa-miR-519d-3p, hsa-miR-6809-3p, hsa-miR-4695-5p, hsa-miR-302c-3p, hsa-miR-106b-3p,
hsa-miR-507, hsa-miR-33a-5p, hsa-miR-1237-3p, hsa-miR-5588-5p, hsa-miR-5591-5p, hsa-miR-762, hsa-miR-3119, hsa-miR-615-3p, hsa-miR-548ae-3p, hsa-miR-181b-5p, hsa-miR-891b, hsa-miR-6798-5p, hsa-miR-4723-5p, hsa-miR-221-5p, hsa-miR-6891-3p, hsa-miR-603, hsa-miR-4731-5p, hsa-miR-3622b-3p, hsa-miR-4718, hsa-miR-1236-3p, hsa-miR-6758-5p, hsa-miR-6878-3p, hsa-miR-6515-3p, hsa-miR-548f-3p, hsa-miR-106a-3p,
hsa-miR-548x-3p, hsa-miR-26b-5p, hsa-miR-663a, hsa-miR-15b-5p, hsa-miR-215-5p, hsa-miR-150-5p, hsa-miR-153-5p, hsa-miR-557, hsa-miR-92a-3p, hsa-miR-3919, hsa-miR-362-3p, hsa-miR-186-5p, hsa-miR-191-3p, hsa-miR-3123, hsa-miR-512-3p, hsa-miR-200a-3p, hsa-miR-4509, hsa-miR-4793-3p, hsa-miR-374a-5p, hsa-miR-324-3p, hsa-miR-302b-5p, hsa-miR-548p, hsa-miR-4508, hsa-miR-548l, hsa-miR-493-5p,
hsa-miR-142-3p, hsa-miR-7161-5p, hsa-miR-6753-5p, hsa-miR-6778-5p, hsa-miR-520b-3p, hsa-miR-526b-3p, hsa-miR-548a-3p, hsa-miR-185-3p, hsa-miR-1281, hsa-miR-548az-5p, hsa-miR-218-5p, hsa-miR-30a-5p, hsa-let-7a-3p, hsa-miR-129-5p, hsa-miR-652-3p, hsa-miR-20a-3p, hsa-miR-642b-3p, hsa-miR-5011-5p, hsa-miR-6506-5p, hsa-miR-1908-5p, hsa-miR-4645-5p, hsa-let-7a-2-3p, hsa-miR-6869-5p, hsa-miR-1248, hsa-miR-4793-5p,
hsa-miR-6806-3p, hsa-miR-8084, hsa-miR-1277-5p, hsa-miR-6815-5p, hsa-miR-484, hsa-miR-6856-5p, hsa-miR-520h, hsa-miR-100-5p, hsa-miR-4707-3p, hsa-miR-4757-5p, hsa-miR-23a-3p, hsa-miR-6792-3p, hsa-miR-4452, hsa-miR-4284, hsa-miR-148b-3p, hsa-miR-4668-3p, hsa-miR-372-3p, hsa-miR-548ah-5p, hsa-miR-5580-3p, hsa-miR-6891-5p, hsa-miR-6744-3p, hsa-miR-4275, hsa-miR-1468-3p, hsa-let-7g-3p, hsa-miR-1911-3p,
hsa-miR-648, hsa-miR-509-5p, hsa-let-7g-5p, hsa-miR-8485, hsa-miR-93-5p, hsa-miR-4252, hsa-miR-1913, hsa-miR-342-3p, hsa-miR-4673, hsa-miR-302a-3p, hsa-miR-153-3p, hsa-miR-4282, hsa-miR-125b-5p, hsa-miR-6894-3p, hsa-miR-190a-3p, hsa-miR-328-3p, hsa-miR-4691-5p, hsa-miR-17-5p, hsa-miR-23c, hsa-miR-6749-3p, hsa-miR-302b-3p, hsa-miR-98-3p, hsa-miR-6727-3p, hsa-miR-4727-3p, hsa-miR-23b-3p,
hsa-miR-520e-3p, hsa-miR-544b, hsa-miR-7111-5p, hsa-miR-423-5p, hsa-miR-8073, hsa-miR-17-3p, hsa-miR-1247-3p, hsa-miR-6802-5p, hsa-miR-4779, hsa-miR-5000-3p, hsa-miR-300, hsa-miR-181d-5p, hsa-miR-6881-3p, hsa-miR-4492, hsa-miR-452-3p, hsa-miR-135a-5p, hsa-miR-4424, hsa-miR-329-3p, hsa-miR-1976, hsa-miR-34a-5p, hsa-miR-141-5p, hsa-miR-642a-3p, hsa-miR-3177-5p, hsa-miR-22-3p, hsa-miR-6833-3p,
hsa-miR-4722-3p, hsa-miR-212-5p, hsa-miR-205-5p, hsa-miR-4797-5p, hsa-miR-4999-5p, hsa-miR-7106-5p, hsa-miR-135b-5p, hsa-miR-139-5p, hsa-miR-3174, hsa-miR-6865-5p, hsa-miR-106b-5p, hsa-miR-4498, hsa-miR-148a-3p, hsa-miR-196b-3p, hsa-miR-4724-5p, hsa-miR-450b-5p, hsa-miR-5001-5p, hsa-miR-4766-3p, hsa-miR-660-3p, hsa-miR-6829-3p, hsa-miR-4796-3p, hsa-miR-1307-3p, hsa-miR-6870-5p, hsa-miR-920, hsa-miR-181a-5p,
hsa-miR-5698, hsa-miR-3173-3p, hsa-miR-6821-3p, hsa-miR-374c-3p, hsa-miR-5196-3p, hsa-miR-4460, hsa-miR-1-3p, hsa-miR-127-5p, hsa-miR-4638-5p, hsa-miR-583, hsa-miR-30e-3p, hsa-miR-548aq-3p, hsa-miR-1183, hsa-miR-4682, hsa-miR-6790-3p, hsa-let-7e-5p, hsa-miR-582-5p, hsa-miR-219a-1-3p, hsa-miR-595, hsa-miR-3609, hsa-miR-3928-5p, hsa-miR-1233-5p, hsa-miR-4798-5p, hsa-miR-155-5p, hsa-miR-302d-5p,
hsa-miR-3160-3p, hsa-miR-182-5p, hsa-miR-3613-3p, hsa-miR-670-3p, hsa-miR-520d-3p, hsa-miR-548j-3p, hsa-miR-3924, hsa-miR-548am-3p, hsa-let-7b-5p, hsa-miR-520c-3p
